Organism: Homo sapiens
Source: miEAA, Published Diseases mature

microRNAs (401):
hsa-miR-541-3p, hsa-miR-527, hsa-miR-9-3p, hsa-miR-497-3p, hsa-miR-603, hsa-miR-650, hsa-miR-564, hsa-miR-1184, hsa-miR-144-5p, hsa-miR-1253, hsa-miR-520g-3p, hsa-miR-1197, hsa-miR-1285-3p, hsa-miR-378a-5p, hsa-miR-29a-3p, hsa-miR-200a-3p, hsa-miR-23b-3p, hsa-miR-363-5p, hsa-miR-892a, hsa-miR-15a-5p, hsa-miR-587, hsa-miR-548a-3p, hsa-miR-516a-5p, hsa-miR-1539, hsa-miR-369-3p,
hsa-miR-19b-3p, hsa-miR-135b-5p, hsa-miR-380-5p, hsa-let-7i-3p, hsa-miR-643, hsa-miR-576-5p, hsa-miR-505-5p, hsa-miR-361-5p, hsa-miR-668-3p, hsa-miR-890, hsa-miR-1181, hsa-miR-133b, hsa-miR-1226-5p, hsa-miR-194-3p, hsa-miR-33b-3p, hsa-miR-891a-5p, hsa-miR-592, hsa-miR-675-5p, hsa-miR-936, hsa-miR-662, hsa-miR-145-5p, hsa-miR-1304-5p, hsa-miR-200b-3p, hsa-miR-647, hsa-miR-455-3p,
hsa-miR-501-5p, hsa-miR-18a-5p, hsa-miR-545-3p, hsa-miR-623, hsa-miR-604, hsa-miR-148a-3p, hsa-miR-1272, hsa-miR-195-5p, hsa-miR-450b-3p, hsa-miR-575, hsa-miR-1278, hsa-miR-30c-2-3p, hsa-miR-18a-3p, hsa-miR-29b-2-5p, hsa-miR-223-3p, hsa-miR-877-5p, hsa-miR-1911-3p, hsa-miR-7-5p, hsa-miR-29c-5p, hsa-miR-106b-5p, hsa-miR-1825, hsa-miR-513a-5p, hsa-miR-657, hsa-miR-146a-5p, hsa-miR-512-3p,
hsa-miR-1266-5p, hsa-miR-188-3p, hsa-miR-517-5p, hsa-miR-365a-3p, hsa-miR-192-5p, hsa-miR-501-3p, hsa-miR-330-3p, hsa-miR-339-3p, hsa-miR-631, hsa-miR-548f-3p, hsa-miR-489-3p, hsa-miR-145-3p, hsa-miR-1251-5p, hsa-miR-100-3p, hsa-miR-933, hsa-miR-513b-5p, hsa-miR-95-3p, hsa-miR-140-3p, hsa-miR-563, hsa-miR-1286, hsa-miR-196a-3p, hsa-miR-24-3p, hsa-miR-509-5p, hsa-miR-186-5p, hsa-miR-615-5p,
hsa-miR-509-3-5p, hsa-miR-374a-5p, hsa-miR-671-3p, hsa-miR-526b-5p, hsa-miR-551a, hsa-miR-215-5p, hsa-miR-33a-5p, hsa-miR-1245a, hsa-miR-16-2-3p, hsa-miR-146b-3p, hsa-miR-130a-5p, hsa-miR-625-3p, hsa-miR-98-5p, hsa-miR-548l, hsa-miR-1205, hsa-miR-337-5p, hsa-miR-193b-3p, hsa-miR-744-5p, hsa-miR-383-5p, hsa-miR-433-3p, hsa-miR-1289, hsa-miR-1249-3p, hsa-let-7f-1-3p, hsa-miR-584-5p, hsa-miR-34a-5p,
hsa-miR-654-5p, hsa-miR-30e-5p, hsa-miR-487a-3p, hsa-miR-127-5p, hsa-miR-767-5p, hsa-miR-141-3p, hsa-miR-296-3p, hsa-miR-27b-5p, hsa-miR-21-3p, hsa-miR-627-5p, hsa-miR-412-3p, hsa-miR-150-3p, hsa-miR-22-5p, hsa-miR-26a-5p, hsa-miR-15b-3p, hsa-miR-548i, hsa-miR-181a-2-3p, hsa-miR-663b, hsa-miR-488-3p, hsa-miR-376b-3p, hsa-miR-612, hsa-miR-640, hsa-miR-30d-5p, hsa-miR-150-5p, hsa-miR-371a-3p,
hsa-miR-651-5p, hsa-miR-125b-2-3p, hsa-miR-520a-5p, hsa-miR-877-3p, hsa-miR-1255a, hsa-miR-939-5p, hsa-miR-302e, hsa-miR-193a-5p, hsa-miR-125b-5p, hsa-miR-492, hsa-miR-515-5p, hsa-miR-431-5p, hsa-miR-1208, hsa-miR-1227-3p, hsa-miR-34b-5p, hsa-miR-1827, hsa-miR-1262, hsa-miR-362-3p, hsa-miR-23a-3p, hsa-miR-374a-3p, hsa-miR-107, hsa-let-7i-5p, hsa-miR-30a-5p, hsa-miR-196b-5p, hsa-miR-92b-3p,
hsa-miR-485-5p, hsa-miR-518e-5p, hsa-miR-591, hsa-miR-191-3p, hsa-miR-600, hsa-miR-126-5p, hsa-miR-542-5p, hsa-miR-519b-5p, hsa-miR-574-3p, hsa-miR-96-5p, hsa-miR-20a-3p, hsa-miR-624-5p, hsa-miR-516b-3p, hsa-miR-548o-3p, hsa-miR-30e-3p, hsa-miR-130b-5p, hsa-miR-1236-3p, hsa-miR-449b-5p, hsa-miR-570-3p, hsa-miR-922, hsa-miR-16-5p, hsa-miR-31-3p, hsa-miR-216b-5p, hsa-miR-589-3p, hsa-miR-525-3p,
hsa-miR-518a-5p, hsa-miR-488-5p, hsa-miR-190b-5p, hsa-miR-525-5p, hsa-miR-744-3p, hsa-miR-551b-5p, hsa-miR-518d-5p, hsa-miR-373-5p, hsa-miR-608, hsa-miR-181c-3p, hsa-miR-99a-5p, hsa-miR-92a-1-5p, hsa-miR-590-3p, hsa-miR-152-3p, hsa-miR-516b-5p, hsa-miR-507, hsa-miR-1301-3p, hsa-miR-556-5p, hsa-miR-106a-3p, hsa-miR-300, hsa-miR-1295a, hsa-miR-593-5p, hsa-miR-142-3p, hsa-miR-1294, hsa-miR-431-3p,
hsa-miR-425-5p, hsa-miR-526a-5p, hsa-miR-520c-5p, hsa-miR-658, hsa-miR-218-5p, hsa-miR-299-3p, hsa-miR-187-5p, hsa-let-7g-3p, hsa-miR-224-5p, hsa-miR-324-5p, hsa-miR-1291, hsa-miR-409-3p, hsa-miR-548p, hsa-miR-142-5p, hsa-miR-522-5p, hsa-miR-539-5p, hsa-miR-24-2-5p, hsa-miR-1260a, hsa-miR-1180-3p, hsa-miR-635, hsa-miR-183-3p, hsa-miR-491-5p, hsa-let-7e-5p, hsa-miR-301b-3p, hsa-miR-503-5p,
hsa-miR-26b-3p, hsa-miR-885-5p, hsa-let-7g-5p, hsa-miR-125a-5p, hsa-miR-497-5p, hsa-miR-1267, hsa-miR-1275, hsa-miR-1203, hsa-miR-222-5p, hsa-miR-502-5p, hsa-miR-15b-5p, hsa-miR-223-5p, hsa-miR-769-5p, hsa-miR-217-5p, hsa-miR-105-3p, hsa-miR-508-5p, hsa-miR-421, hsa-miR-184, hsa-miR-190a-5p, hsa-miR-629-5p, hsa-miR-99a-3p, hsa-miR-367-3p, hsa-miR-92b-5p, hsa-miR-532-5p, hsa-miR-361-3p,
hsa-miR-424-3p, hsa-miR-664a-3p, hsa-miR-146b-5p, hsa-miR-519c-3p, hsa-miR-374b-3p, hsa-miR-191-5p, hsa-miR-92a-3p, hsa-miR-221-5p, hsa-miR-548h-5p, hsa-miR-34a-3p, hsa-miR-1243, hsa-miR-483-3p, hsa-miR-101-5p, hsa-miR-499a-3p, hsa-miR-1303, hsa-miR-580-3p, hsa-miR-519a-3p, hsa-miR-548d-3p, hsa-miR-135a-3p, hsa-miR-1538, hsa-miR-619-3p, hsa-miR-609, hsa-miR-379-5p, hsa-miR-17-5p, hsa-miR-520d-3p,
hsa-miR-1281, hsa-miR-484, hsa-miR-887-3p, hsa-miR-151a-5p, hsa-miR-452-3p, hsa-miR-331-3p, hsa-miR-629-3p, hsa-miR-519c-5p, hsa-miR-589-5p, hsa-miR-551b-3p, hsa-miR-1256, hsa-miR-873-5p, hsa-miR-1248, hsa-miR-214-3p, hsa-miR-127-3p, hsa-miR-132-5p, hsa-miR-512-5p, hsa-miR-129-5p, hsa-miR-1537-3p, hsa-miR-767-3p, hsa-miR-423-3p, hsa-miR-10b-5p, hsa-miR-216a-5p, hsa-miR-20b-5p, hsa-miR-138-1-3p,
hsa-miR-1202, hsa-miR-103a-3p, hsa-miR-339-5p, hsa-miR-517c-3p, hsa-miR-581, hsa-miR-137-3p, hsa-miR-133a-3p, hsa-miR-362-5p, hsa-miR-375-3p, hsa-miR-30c-1-3p, hsa-miR-381-3p, hsa-let-7c-5p, hsa-miR-561-3p, hsa-miR-302d-5p, hsa-miR-943, hsa-miR-518c-5p, hsa-miR-558, hsa-miR-130b-3p, hsa-miR-124-3p, hsa-miR-614, hsa-miR-151a-3p, hsa-miR-342-5p, hsa-miR-199a-5p, hsa-miR-363-3p, hsa-miR-802,
hsa-miR-875-3p, hsa-miR-942-5p, hsa-miR-129-1-3p, hsa-let-7f-2-3p, hsa-miR-641, hsa-miR-16-1-3p, hsa-miR-331-5p, hsa-miR-99b-3p, hsa-miR-659-3p, hsa-miR-636, hsa-miR-1226-3p, hsa-miR-1912-3p, hsa-miR-523-5p, hsa-miR-595, hsa-miR-646, hsa-miR-610, hsa-miR-1914-5p, hsa-miR-765, hsa-miR-17-3p, hsa-miR-1264, hsa-miR-1224-3p, hsa-miR-585-3p, hsa-miR-519e-5p, hsa-miR-621, hsa-miR-486-3p,
hsa-miR-588, hsa-miR-302a-5p, hsa-miR-509-3p, hsa-miR-766-3p, hsa-miR-1204, hsa-miR-625-5p, hsa-miR-378a-3p, hsa-miR-524-5p, hsa-miR-628-5p, hsa-miR-1324, hsa-miR-204-5p, hsa-miR-644a, hsa-miR-455-5p, hsa-let-7d-3p, hsa-miR-328-3p, hsa-miR-519a-5p, hsa-miR-32-3p, hsa-miR-422a, hsa-miR-1200, hsa-miR-593-3p, hsa-miR-611, hsa-miR-29c-3p, hsa-miR-193b-5p, hsa-miR-518f-5p, hsa-miR-601,
hsa-miR-148a-5p

microRNA set: melanoma deregulated
